# hsa-miR-1278

Organism: Homo sapiens
Source: DIANA-TarBase v9

Targets supported by HITS-CLIP (5):
- GSR (glutathione-disulfide reductase)
- BAZ1A (bromodomain adjacent to zinc finger domain 1A)
- ARID5B (AT-rich interaction domain 5B)
- RGPD6 (RANBP2 like and GRIP domain containing 6)
- CPSF6 (cleavage and polyadenylation specific factor 6)

Targets supported by PAR-CLIP (4):
MYO9B DMXL1 DDO PODXL
